TPM3P9 (Homo sapiens): relations recorded in curated interaction databases

TPM3P9 interacts with CALCOCO1 (BioGRID) [PMID 33961781]; IMP3 (BioGRID) [PMID 33961781]; JUN (BioGRID) [PMID 33961781]; METTL2B (BioGRID) [PMID 33961781]; PGAM2 (BioGRID) [PMID 33961781]; SGF29 (BioGRID) [PMID 33961781]; TJAP1 (BioGRID) [PMID 33961781]; TPM3 (BioGRID) [PMID 33961781].